Relations of Homo sapiens STMN1 in MSigDB transcription factor motif sets, through Pathway Commons

STMN1 has its expression controlled by AR; ARNT; CEBPA; CEBPB; DDIT3; E2F1; E2F4; ESR1; ESRRA; FOXM1; FOXO4; GFI1; GTF3A; HAND1; HIF1A; HMGA1; LEF1; MAX; MYB; MYC; MYOD1; NR3C1; PAX4; PBX1; RB1.
STMN1 has its expression controlled by SMAD1; SOX9; SP1; SREBF1; SRY; STAT5A; STAT6; TFDP1; TFDP2; ZBTB14.